# BMI1

Organism: Homo sapiens
Source: miEAA, TransmiR Transcription factors precursor

microRNAs (21):
hsa-let-7i hsa-mir-10396a hsa-mir-1302-3 hsa-mir-141 hsa-mir-200c hsa-mir-31 hsa-mir-3188 hsa-mir-3648-2 hsa-mir-3666 hsa-mir-4278 hsa-mir-4476 hsa-mir-4477a hsa-mir-4477b hsa-mir-4485 hsa-mir-4540 hsa-mir-636 hsa-mir-663a hsa-mir-6850 hsa-mir-8075 hsa-mir-8078 hsa-mir-8089
